# intraciliary transport particle

Organism: Homo sapiens
Source: Harmonizome dataset COMPARTMENTS Text-mining Protein Localization Evidence Scores
Set type: cellular component
Association: protein-cellular component associations from automated text-mining of biomedical literature
Measurement: association by text-mining

A nonmembrane-bound oligomeric protein complex that participates in bidirectional transport of molecules (cargo) along axonemal microtubules. (Gene Ontology, GO_0030990)

Genes (159):
IFT172, IFT88, COA8, IFT20, IFT52, DYNC2H1, IFT57, IFT27, IFT140, IFT46, WDR19, IFT81, IFT25, IFT80, IFT74, KIF3A, DYNC2LI1, KIF17, IFT22, TULP3, ARL13B, IFT54, SHH, SMO, GLI3,
DYNC2I2, KIF3B, IFT56, IFT122, IFT38, RAB23, GLI2, PRTN3, BBS7, WDR35, ANKMY2, PKD2, FUZ, IFT43, CCDC22, TSLIG3A, CCDC93, IFT70B, BBS2, LCA5, SUFU, B9D2, GPR161, GLI1, PTCH1,
TRIP11, DYNLL1, HYDIN, TRAPPC3, DNAH12, DNAH14, DNAH9, CD79A, INVS, DNAH5, DYNC1H1, BBS4, PTCHD3, CABIN1, TTC8, BPI, TTLL9, CEP164, MKS1, RPGRIP1, TTC21B, TARS1, PRNT, GDF1, ODAD3,
DRC2, RTRAF, NPHP4, CEP83, TRAPPC8, HAVCR1, CNGA4, IQCB1, IPPK, TNPO1, NPHP1, RAB8A, CCDC40, EVC2, ATMIN, EPGN, DYNLL2, TNS3, CILK1, CEP290, B9D1, RPGR, CNGA2, RMND5A, TUB,
PPT2, ELSPBP1, TTBK2, EVC, HIF3A, PRICKLE1, KIF7, SPOP, MPO, NIN, PACRG, MALL, RFX1, CC2D2A, TULP1, AXIN2, NHS, KIFAP3, IHH, ARL3, NEK1, MTR, CXCL10, SLC35B2, HOXB7,
MXI1, PACS1, SRCIN1, GAS1, MAT2A, PRSS21, SULT2A1, DNAJB6, PTPN22, AFF2, ARF4, FKBP8, RAN, CNGB1, CXCL9, RER1, DYNC1I2, SERPINE2, MAT1A, HPD, WNT3A, DEFB1, TUBA1A, SSTR3, HLA-DRB4,
ASNS, NUF2, ROS1, KIF2A, RABEP1, CRP, HLA-DRB1, MAPRE1, LBP
